Term: osteosclerosis
Species: Homo sapiens
Database: DISEASES (Jensen lab), knowledge channel; confidence from 1 to 5
Description: A bone remodeling disease that results in abnormal elevated bone density or mass.
Identifier: DOID:4254
Synonyms: osteoscleroses
Parent terms: is a bone remodeling disease
Child terms with annotated genes: craniometaphyseal dysplasia (2); Osteopoikilosis (2); osteopetrosis (13); melorheostosis (1); Camurati-Engelmann disease (1)

Genes annotated directly: confidence 5, MedlinePlus | confidence 4, UniProtKB-KW (7):
- CA2 (carbonic anhydrase 2)
- CLCN7 (Cl-/H+ antiporter 7)
- OSTM1 (osteoclastogenesis associated transmembrane protein 1)
- PLEKHM1 (pleckstrin homology and RUN domain containing M1)
- TCIRG1 (T cell immune regulator 1, ATPase H+ transporting V0 subunit a3)
- TNFRSF11A (TNF receptor superfamily member 11a)
- TNFSF11 (TNF superfamily member 11)

Genes annotated directly: confidence 5, MedlinePlus (5):
ANKH, GJA1, ITGB3, MAP2K1, TGFB1

Genes annotated directly: confidence 4, UniProtKB-KW (5):
- SLC4A2 (solute carrier family 4 member 2)
- LRP5 (LDL receptor related protein 5)
- MITF (melanocyte inducing transcription factor)
- SNX10 (sorting nexin 10)
- IKBKG (inhibitor of nuclear factor kappa B kinase regulatory subunit gamma)

Further genes annotated to more specific terms (2):
ASXL1, LEMD3
